Relations of Homo sapiens WWC2-AS2 in MSigDB transcription factor motif sets, through Pathway Commons

WWC2-AS2 has its expression controlled by CBFA2T2; CBFA2T3; FOXJ1; MAZ; MYOD1; PAX6; REPIN1; RUNX1; SP1; TBP; TCF3; TEAD1; ZEB1.